Protein Synthesis: Valine
Mus musculus, PathWhiz, Enrichment Map gene sets

Identifier: PW120528
Note: members projected from human orthologs

Genes (36):
- Rack1 (receptor for activated C kinase 1)
- Rpl11 (ribosomal protein L11)
- Rpl13a (ribosomal protein L13A)
- Rpl17 (ribosomal protein L17)
- Rpl18 (ribosomal protein L18)
- Rpl18a (ribosomal protein L18A)
- Rpl19 (ribosomal protein L19)
- Rpl22 (ribosomal protein L22)
- Rpl23 (ribosomal protein L23)
- Rpl24 (ribosomal protein L24)
- Rpl26 (ribosomal protein L26)
- Rpl32 (ribosomal protein L32)
- Rpl37 (ribosomal protein L37)
- Rpl39 (ribosomal protein L39)
- Rpl4 (ribosomal protein L4)
- Rpl7 (ribosomal protein L7)
- Rplp1 (ribosomal protein lateral stalk subunit P1)
- Rplp2 (ribosomal protein lateral stalk subunit P2)
- Rps10 (ribosomal protein S10)
- Rps11 (ribosomal protein S11)
- Rps14 (ribosomal protein S14)
- Rps15a (ribosomal protein S15A)
- Rps16 (ribosomal protein S16)
- Rps18 (ribosomal protein S18)
- Rps19 (ribosomal protein S19)
- Rps21 (ribosomal protein S21)
- Rps25 (ribosomal protein S25)
- Rps26 (ribosomal protein S26)
- Rps27 (ribosomal protein S27)
- Rps3 (ribosomal protein S3)
- Rps4x (ribosomal protein S4, X-linked)
- Rps5 (ribosomal protein S5)
- Rps7 (ribosomal protein S7)
- Rps9 (ribosomal protein S9)
- Rpsa (ribosomal protein SA)
- Vars1 (valyl-tRNA synthetase 1)
